Organism: Rattus norvegicus
Source: Rat Genome Database disease ontology annotations
Evidence codes: ISO sequence orthology; ISS sequence or structural similarity

Genes annotated directly (13):
- Hspg2 (heparan sulfate proteoglycan 2): ISS from MouseDO
- Med13l (mediator complex subunit 13L): ISO from ClinVar PMID:14638541; ISO PMID:14638541
- Chd7 (chromodomain helicase DNA binding protein 7): ISO from ClinVar PMID:16155193
- Dnah5 (dynein, axonemal, heavy chain 5): ISO from ClinVar PMID:11788826
- Dnaaf1 (dynein, axonemal, assembly factor 1): ISO from ClinVar PMID:16199547
- Slc19a1 (solute carrier family 19 member 1): susceptibility, ISO PMID:22868813
- Pkd1l1 (polycystin 1 like 1, transient receptor potential channel interacting): ISO from ClinVar PMID:25741868
- Gdf1 (growth differentiation factor 1): ISO from CTD PMID:17924340
- Dvl2 (dishevelled segment polarity protein 2): ISS from MouseDO
- Mthfr (methylenetetrahydrofolate reductase): susceptibility, ISO PMID:22868813
- Pdzd7 (PDZ domain containing 7): ISO from ClinVar PMID:20440071
- Cfc1 (cryptic, EGF-CFC family member 1): ISS from MouseDO
- Mid1 (midline 1): ISO from ClinVar PMID:16757948

Genes annotated directly: ISO from ClinVar (8):
- Acvr1b (activin A receptor type 1B)
- Bmp2 (bone morphogenetic protein 2)
- Cfap300 (cilia and flagella associated protein 300)
- Cfap46 (cilia and flagella associated protein 46)
- Dnah6 (dynein, axonemal, heavy chain 6)
- Hecw2 (HECT, C2 and WW domain containing E3 ubiquitin protein ligase 2)
- Pclo (piccolo (presynaptic cytomatrix protein))
- Sin3a (SIN3 transcription regulator family member A)

Further genes annotated to more specific terms (25):
Tbx2, Nkx2-6, Kmo, Scn2a, Smad2, Add1, Nodal, Celsr1, Tbx1, Mycn, Dnaaf11, Setd5, Gria4, Dll4, Gata6, Gata4, Zfpm2, Pign, Isl1, Ece1, Foxh1, Supt16h, Nkx2-5, Tbl1xr1, Yes1

Disease: dextro-looped transposition of the great arteries
A congenital heart disease characterized by complete inversion of the great vessels where the aorta incorrectly arises from the right ventricle and the pulmonary artery incorrectly arises from the left ventricle.
Identifier: DOID:0060770
Synonyms: congenitally uncorrected transposition of the great arteries; congenitally uncorrected transposition of the great vessels; dextro-looped transposition of the great arteries 1; D-TGA; DTGA1; great arteries transposition
Parent terms: is a congenital heart disease
Child terms with annotated genes: multiple types of congenital heart defects 6 (1); double outlet right ventricle (32); Congenitally Corrected Transposition of the Great Arteries (1)
